Organism: Homo sapiens
Source: Harmonizome dataset GWASdb SNP-Phenotype Associations
Set type: phenotype
Association: gene-phenotype associations by manual GWAS curation
Measurement: genetic association by data aggregation from genome-wide association and other genetic association studies

Genes (68):
- ALOX5AP (arachidonate 5-lipoxygenase activating protein)
- UBL3 (ubiquitin like 3)
- ENOX1 (ecto-NOX disulfide-thiol exchanger 1)
- CAMTA1 (calmodulin binding transcription activator 1)
- RNF13 (ring finger protein 13)
- ABCA13 (ATP binding cassette subfamily A member 13)
- CDH8 (cadherin 8)
- LRPPRC (leucine rich pentatricopeptide repeat containing)
- RAMP3 (receptor activity modifying protein 3)
- ADAMTS8 (ADAM metallopeptidase with thrombospondin type 1 motif 8)
- OTOF (otoferlin)
- CIMIP2C (ciliary microtubule inner protein 2C)
- CLPTM1 (CLPTM1 regulator of GABA type A receptor forward trafficking)
- SGCZ (sarcoglycan zeta)
- PSPH (phosphoserine phosphatase)
- NDST4 (N-deacetylase and N-sulfotransferase 4)
- COL4A2 (collagen type IV alpha 2 chain)
- DAZAP1 (DAZ associated protein 1)
- ZFYVE28 (zinc finger FYVE-type containing 28)
- SLC9C2 (solute carrier family 9 member C2 (putative))
- CUBN (cubilin)
- PRKCH (protein kinase C eta)
- CDK1 (cyclin dependent kinase 1)
- NOS1AP (nitric oxide synthase 1 adaptor protein)
- OPA3 (outer mitochondrial membrane lipid metabolism regulator OPA3)
- NALF1 (NALCN channel auxiliary factor 1)
- NLRP3 (NLR family pyrin domain containing 3)
- ATXN10 (ataxin 10)
- OBP2A (odorant binding protein 2A)
- SLC39A8 (solute carrier family 39 member 8)
- WASHC5 (WASH complex subunit 5)
- OXR1 (oxidation resistance 1)
- ELP4 (elongator acetyltransferase complex subunit 4)
- HYCC1 (hyccin PI4KA lipid kinase complex subunit 1)
- RCAN3 (regulator of calcineurin 3)
- PIAS4 (protein inhibitor of activated STAT 4)
- PTPRM (protein tyrosine phosphatase receptor type M)
- CRBN (cereblon)
- SPATA13 (spermatogenesis associated 13)
- COX7B2 (cytochrome c oxidase subunit 7B2)
- HHLA2 (HHLA2 member of B7 family)
- NUAK1 (NUAK family kinase 1)
- LRBA (LPS responsive beige-like anchor protein)
- PLEKHA1 (pleckstrin homology domain containing A1)
- CLSTN2 (calsyntenin 2)
- DPYSL3 (dihydropyrimidinase like 3)
- TAFA1 (TAFA chemokine like family member 1)
- CNTNAP2 (contactin associated protein 2)
- CERS6 (ceramide synthase 6)
- WWOX (WW domain containing oxidoreductase)
- CACNA1D (calcium voltage-gated channel subunit alpha1 D)
- CSE1L (chromosome segregation 1 like)
- DCDC2 (doublecortin domain containing 2)
- MGMT (O-6-methylguanine-DNA methyltransferase)
- DRC8 (dynein regulatory complex subunit 8)
- PTPN22 (protein tyrosine phosphatase non-receptor type 22)
- RYR3 (ryanodine receptor 3)
- SEMA6D (semaphorin 6D)
- MICAL2 (microtubule associated monooxygenase, calponin and LIM domain containing 2)
- ANXA10 (annexin A10)
- PKHD1 (PKHD1 ciliary IPT domain containing fibrocystin/polyductin)
- IMMP2L (inner mitochondrial membrane peptidase subunit 2)
- ZFP28 (ZFP28 zinc finger protein)
- SLC30A8 (solute carrier family 30 member 8)
- DPYD (dihydropyrimidine dehydrogenase)
- RNF182 (ring finger protein 182)
- LDLRAD4 (low density lipoprotein receptor class A domain containing 4)
- DGKH (diacylglycerol kinase eta)

Gene set: neurological speech impairment
Link: http://jjwanglab.org/gwasdb/gwasdb2/gwasdb2/go_trait/HP:0002167
